# Renal tubulopathy-encephalopathy-liver failure syndrome

Organism: Homo sapiens
Source: Orphanet rare diseases and associated genes

Renal tubulopathy - encephalopathy - liver failure describes a spectrum of phenotypes with manifestations similar but milder than those seen in GRACILE syndrome and that can be associated with encephalopathy and psychiatric disorders.

Associated genes (1):
- BCS1L (BCS1 ubiquinol-cytochrome c reductase complex chaperone): disease-causing germline mutation(s), PMID:11528392

Identifier: ORPHA:254902
Parent terms: is a Mitochondrial disorder due to a defect in assembly or maturation of the respiratory chain complexes; is a Neurometabolic disease; is a Rare metabolic liver disease
